C1QTNF2 (Homo sapiens): relations recorded in MSigDB transcription factor motif sets

C1QTNF2 has its expression controlled by MYOD1.